# Acne

Organism: Homo sapiens
Source: Harmonizome dataset DISEASES Experimental Gene-Disease Association Evidence Scores 2025
Set type: disease
Association: gene-disease associations by integrating evidence from experimental studies
Measurement: genetic association by data aggregation from genome-wide association and other genetic association studies

A chronic disorder of the pilosebaceous apparatus associated with an increase in sebum secretion. It is characterized by open comedones (blackheads), closed comedones (whiteheads), and pustular nodules. The cause is unknown, but heredity and age are predisposing factors. (Experimental Factor Ontology, EFO_0003894)

Genes (191):
LYPLAL1, RELA, RNASEH2C, KAT5, WNT10A, CYP27A1, CDK5R2, PRKAG3, FEV, WNT6, GDPGP1, IDH2, NGRN, SEMA4B, CIB1, SIPA1, PCNX3, ANKRD55, FGF10, CIITA, DEXI, CLEC16A, FAU, NAALADL1, MRPL49,
ZNHIT2, VPS51, SNX15, ZFPL1, TM7SF2, SAC3D1, SYVN1, CATSPERH, CDCA5, KCNK7, EHBP1L1, FAM89B, MAP3K11, SCYL1, LTBP3, ZNRD2, DUSP16, BORCS5, CAPN1, SPDYC, UBE2T, LGR6, PPP1R12B, LAMC1, LAMC2,
NMNAT2, SPRY1, NUDT6, SUGCT, MAJIN, SLC22A5, SYN3, TIMP3, FAM162A, WDR5B, CASR, KPNA1, CSTA, RAB3IL1, BEST1, FADS3, FADS2, MYRF, FEN1, TMEM258, FADS1, SLC22A4, IRF1, P4HA2, PDLIM4,
LRRC75B, SNRPD3, UPB1, GUCD1, ADORA2A, SPECC1L, CRYBA2, SYN2, CFL1, OVOL1, AP5B1, C8orf74, RP1L1, SOX7, PINX1, RANBP2, EDAR, CCDC138, TIMP4, PPP2R5B, PYGM, GPHA2, ATG2A, MEN1, SF1,
CDC42BPG, EHD1, RASGRP2, MAP4K2, MYEOV, CRELD2, PIM3, ALG12, IL17REL, ZBED4, TTLL8, NR1H3, LRP4, DDB2, PACSIN3, ARFGAP2, CCDC57, FASN, CSNK1D, DUS1L, SLC16A3, RASSF10, FST, ATG5, PRDM1,
LARGE1, DLG1, MELTF, SELE, SELL, SELP, F5, PTPRR, TSPAN8, LGR5, EDNRA, SULT4A1, PNPLA3, PNPLA5, DLC1, SHB, MAP3K1, NAV2, PARVB, SAMM50, TVP23A, ZNRF3, KREMEN1, C22orf31, CAMSAP2,
RAD50, INAVA, KIF21B, PARD6G, GPR25, FCHO2, ADNP2, IL5, TNPO1, USP8, TRPM7, USP50, ARL2, BATF2, ADAMTS18, H2BC13, H2BC14, H2BC17, H2BC15, H4C13, LINC02983, H4C12, H3C12, H4C11, H2AC16,
H3C10, H3C11, H2AC13, H2AC14, APP-DT, H1-5, SOAT1, ABL2, AXDND1, CKAP2L, IL1B, IL1A, IL37, SNX32, PRAG1, GLI2
